Organism: Homo sapiens
Source: Enrichr library DisGeNET
Set type: genes associated with a disease
Resource: https://www.disgenet.org

Genes (51):
- ABCB6 (ATP binding cassette subfamily B member 6 (LAN blood group))
- ACAN (aggrecan)
- AGA (aspartylglucosaminidase)
- AIP (AHR interacting HSP90 co-chaperone)
- ASAH1 (N-acylsphingosine amidohydrolase 1)
- BAZ1B (bromodomain adjacent to zinc finger domain 1B)
- C1R (complement C1r)
- CDC73 (cell division cycle 73)
- CLIP2 (CAP-Gly domain containing linker protein 2)
- CSTB (cystatin B)
- DEAF1 (DEAF1 transcription factor)
- ECM1 (extracellular matrix protein 1)
- EDA (ectodysplasin A)
- EED (embryonic ectoderm development)
- ELN (elastin)
- EZH2 (enhancer of zeste 2 polycomb repressive complex 2 subunit)
- FBN1 (fibrillin 1)
- FLII (FLII actin remodeling protein)
- FLNA (filamin A)
- FLNC (filamin C)
- GNE (glucosamine (UDP-N-acetyl)-2-epimerase/N-acetylmannosamine kinase)
- GNPTAB (N-acetylglucosamine-1-phosphate transferase subunits alpha and beta)
- GPR101 (G protein-coupled receptor 101)
- GTF2I (general transcription factor IIi)
- GTF2IRD1 (GTF2I repeat domain containing 1)
- HRAS (HRas proto-oncogene, GTPase)
- IDS (iduronate 2-sulfatase)
- IQSEC2 (IQ motif and Sec7 domain ArfGEF 2)
- KRT17 (keratin 17)
- LAMA3 (laminin subunit alpha 3)
- LAMB3 (laminin subunit beta 3)
- LAMC2 (laminin subunit gamma 2)
- LEMD3 (LEM domain containing 3)
- LIFR (LIF receptor subunit alpha)
- LIMK1 (LIM domain kinase 1)
- MATR3 (matrin 3)
- MLXIPL (MLX interacting protein like)
- MYH14 (myosin heavy chain 14)
- NSD1 (nuclear receptor binding SET domain protein 1)
- RAI1 (retinoic acid induced 1)
- RFC2 (replication factor C subunit 2)
- SDHAF2 (succinate dehydrogenase complex assembly factor 2)
- SDHC (succinate dehydrogenase complex subunit C)
- SDHD (succinate dehydrogenase complex subunit D)
- SLC19A2 (solute carrier family 19 member 2)
- SLC26A2 (solute carrier family 26 member 2)
- SUZ12 (SUZ12 polycomb repressive complex 2 subunit)
- TBL2 (transducin beta like 2)
- TRH (thyrotropin releasing hormone)
- TUBB3 (tubulin beta 3 class III)
- TUBB4A (tubulin beta 4A class IVa)

Set: Hoarseness
